# hsa-miR-1225-5p

Organism: Homo sapiens
Source: DIANA-TarBase v9

Targets supported by Chimeric fragments (1):
CCP110

Targets supported by Chimeric fragments, HITS-CLIP, PAR-CLIP (1):
PEG10

Targets supported by Chimeric fragments, PAR-CLIP (1):
PHF12

Targets supported by HITS-CLIP (516):
ID4, CEBPG, PCDHA9, C4B, PIK3CB, ANK3, ANKS1A, BUD31, RUSC2, SHISA9, RANBP9, TBC1D15, GDF11, ROBO1, ZNF182, PCDHA6, RGR, SEC62, MON2, PLCB1, PLXNA2, PSMB6, SECISBP2L, RAB3IP, NSF,
AMIGO1, ACTR1B, NT5C2, IKZF5, KCNMA1, MPZL1, CASK, FAHD2A, SEPTIN2, FAT3, USP9X, DNAJC1, PAFAH1B1, ZBTB1, HSPB1, LRRTM2, NXPH2, PCDHA4, CAMK2D, EPB41L1, EIF3L, ANAPC7, SEPTIN4, SGPP2, ATAD2B,
HERC2, XPO1, PLCXD3, SCAMP1, POLR2J2-UPK3BL1, LARS1, SATB2, QRICH1, ETS2, WWP2, GDA, ARL8B, ATG2A, EMSY, RAB4B-EGLN2, GABBR2, UBE2W, PTN, DNAJA2, TTYH1, TMEM184B, SEPTIN3, UVRAG, PCDHA12, NUMBL,
FOXG1, EPHA4, ENSG00000290318, MRPL45, P3R3URF-PIK3R3, TUBA8, ZFC3H1, HLF, XPNPEP3, ENSG00000188223, PHIP, PEBP1, RNF214, RPRD2, PRRC2B, ENSG00000285816, FARSA, LDLRAD4, DHX29, NDUFA3, SF3A1, EHBP1L1, TTC7B, ENPP2, NDRG4,
C11orf68, IPO9, TCEAL4, FBXW11, SUPT5H, CDYL, TM7SF3, PAM, CCNC, NUP155, SPRYD3, MIA-RAB4B, TOLLIP, POU6F1, CDC50A, RNF167, BCAS1, TTC19, CRISPLD2, ENSG00000260272, MLEC, MICAL2, PCDHA8, UQCRFS1, HAT1,
AKAP11, TMEM106B, ACLY, STX7, UTP18, MDC1, MAPKAP1, BMPR1B, PCCB, DDAH1, HNRNPLL, ALAS1, ZC3H6, TNRC6B, MIDEAS, RPS18, ABCA2, PRKCB, FOXRED2, SEMA6D, EPAS1, CCND3, CPSF6, GNS, HR,
SEC14L1, PHLPP2, CDC42EP2, PCDHA3, SPECC1L, CAPRIN1, NWD2, PNP, GDPD1, LRP12, KICS2, NCAM1, PCDHA13, APBA1, MPP7, ASXL2, RASGEF1B, EIF2B3, PRMT6, VPS13A, TRAPPC9, COX20, KIF1B, DHRS1, SPTBN4,
MPP2, NETO1, NOTCH2, SLC6A17, CDK5, ENSG00000283782, MRPL44, CHD8, CILK1, CACNA2D2, ASTN1, OGFOD3, SCYL1, TRIM9, SEMA3G, DLX1, YTHDF3, TMEM128, TMX4, PLPPR1, MED12, EIF4G3, CYB5R1, INHBB, SAMD8,
AEBP1, GSN, NALCN, RABGAP1, MICAL3, SF1, NAMPT, ARPP19, CKAP5, TEX2, ARMCX2, RSBN1L, PPFIA2, MCM4, DIS3, PDSS1, ARIH1, ACSL6, FBXL16, CRACDL, LRP1B, RPS6KC1, RAD50, DNAJC6, RNF213,
RAB4B, NSMF, KANSL2, PCDHA1, ERGIC1, ORC4, SCD, PTPRK, ENSG00000258064, DDX19A, SPTBN1, PIK3R3, CPE, FAABTP, AP3S1, RRN3, KLF10, APBB3, SYT1, LAPTM4A, HDAC9, MTDH, ALDOC, COPG1, CRIM1,
PHF6, TUBGCP2, TRPC4AP, NR3C2, FRMD4A, GOT1, CPNE1, ZBTB20, GRIN2B, MEF2A, ZFY, TP53BP1, MAGED1, SLC5A3, GNG3, FANCB, TANC2, POLR2D, AK5, SASH1, SERPING1, HNRNPH2, IMPDH1, SS18, USP15,
MPST, SUGT1, E2F3, PTPRD, MYT1L, HYCC2, AHNAK2, PCDHA2, MDH1, CPEB4, BTD, LRRK2, CGRRF1, GLCCI1, CCND2, SLC45A4, CRY2, SLC1A3, SEC14L2, TMEM115, ACVR1C, TNPO1, SYNE1, STAU2, UCHL5,
MTCL1, DLG3, SF3B1, FAM171B, IBTK, TMEM51, WDR75, MAP2, FAU, SPTAN1, GOLM2, GON4L, CAND1, MAP1A, CBR1, FSCN1, ZRANB1, PCDHAC2, CNKSR2, USP21, EIF4E3, AACS, ERO1B, SLC2A13, OXA1L,
RAB5A, USP9Y, POLR2J2, GJA1, CFAP298, PCDHGB2, WASHC3, YEATS2, PSMD11, ADK, HIVEP2, RXRA, SLC20A1, SLC9A2, BCAN, LTN1, GABRB2, PCDHAC1, UNC5B, DISP2, METTL25, SCN8A, TSC22D2, TNKS, BRD1,
FBXO30, MTMR9, GLUD1, LIG4, NT5DC2, SMAD4, CNTN2, RHOBTB2, FCHO2, ARHGEF12, ST18, MAG, REEP5, QSER1, MAPRE3, DCUN1D1, ARMCX3, MEF2C, COPB1, SLITRK3, YIPF6, GLO1, CDH13, IGFBP6, FRRS1L,
CACNA1A, RASGRF1, WNT3, ULK2, CLASP2, KAT5, SYNCRIP, WIPI2, GPR37, ZNF687, RPS6KA2, MAGED2, EPHX1, NDRG2, CDC27, KANSL1L, ACVR2A, PDE7B, RNF166, TRAPPC5, LSM4, FGF9, ENSG00000269711, MTHFR, ALDH9A1,
MCTP1, AQR, NELL2, PLEKHA1, KIF5C, BCLAF1, RSBN1, MAIP1, EMC1, ENSG00000288683, PCDHA7, SNIP1, CLSTN2, AQP4, SPRY1, TLN2, ADGRB3, FNDC3B, ATG13, PCDHA10, PDK2, NUDCD3, CADM2, TMOD2, CSRNP3,
NKRF, OPRD1, CBX1, PGRMC1, WBP11, MYO18A, SEC24C, GLS2, DCLK1, EXOC4, PICALM, ITPR1, GAB2, PPP4R3A, RAB2A, SFXN3, STAT4, SYNPR, CNOT1, MAST3, CNDP1, DCAF10, HECTD1, LRP1, PEPD,
ELAPOR1, TM2D3, HERC1, RALGAPA1, XRCC6, AJAP1, ZNF384, DPP10, APEX1, RLF, PEX12, NRG3, SELENOT, ZBED3, MTSS1, RANBP2, CCNT1, TPR, SPECC1L-ADORA2A, ANO10, OPCML, PRKACA, UBE2N, HACD2, SLC2A3,
VPS39, ATP6V1G2-DDX39B, MAP7D1, SYNGAP1, CHRM3, TBCD, PGAP1, SLITRK1, GSK3B, SOS2, SKIC2, FAM120A, VPS18, PRRT1, ENSG00000260537, NF1, THOP1, RNF146, PTPN23, ABCD3, KCNQ5, PRKCA, PCDHA11, TBP, LYST,
NUB1, ENSG00000285901, DHX8, CPT1A, TMEM132A, PDE1B, DENND4A, ATP6V0C, AGPAT1, IGF1R, PCDH9, RORB, RNPC3, ADGRL1, PCDHA5, HERC3

Targets supported by HITS-CLIP, PAR-CLIP (58):
ADNP, ATRX, BRINP2, CHST11, CLTC, CTDSPL2, DCAF1, DST, DYNC1H1, ECPAS, ELOVL5, FOXJ3, GBF1, GSPT1, HCFC1, HSD17B12, HSP90AB1, HSP90B1, ILF3, IPO7, ITGB4, LATS1, LUZP1, MAPK1, MDH2,
MT-ND2, NFAT5, NKTR, NPAT, NR2C2, PNPLA6, PRKDC, PRPF8, PSMD2, PTPRF, RFX5, RHOA, RNF11, RPL4, SF3B3, SLC11A2, SMARCC1, SNRPB, SNRPD2, SON, SPATS2, SRRM2, THBS1, TMEM144, TMEM214,
TSG101, UBE2K, URB1, USP5, WDR6, ZC3H3, ZNF609, ZNF704

Targets supported by PAR-CLIP (699):
STT3A, CALM3, HUWE1, YIPF5, C5orf15, MSN, PDHX, ATP13A3, ALX4, THAP10, LARP1, MKI67, CDK6, INSR, RBM12, IFITM3, KLHL18, NOC2L, C6orf132, APOBEC3F, GOT2, DCXR, PLS3, CHD6, SETD2,
GRB7, PPIF, ENKUR, RPL27A, NCAPH2, NOL9, HDAC7, TUBGCP4, LRIF1, CBX5, BRD8, AGO1, COASY, RPL10, MED4, KDM5B, SGMS1, MEF2D, GOLGA4, HMGN1, SCML1, SLC9A6, BMI1, MUC5B, GPX4,
LSR, ZFP36L1, LAMA5, BCL9L, NFATC3, PFKP, MRPS17, PRNP, ATXN3, GINS1, PATL1, ACIN1, MED13L, WBP2, ZNF512B, TMED7, CDC25B, PCYOX1, MAFF, FOXO3, MED13, UBP1, SEC22C, AMOTL1, TEAD1,
PEDS1-UBE2V1, ARL6IP5, RPN1, ASNS, CUX1, PKP1, PHB1, MT-CO2, MAT2B, ARHGAP5, RACK1, SOX9, TEX261, TNFAIP3, TMPO, TMEM185B, TM9SF4, SPINT1, SMC1A, TCF25, OAS3, NCAPH, GPHN, JUP, SLC25A39,
RNF4, NDOR1, C2CD3, EFCAB14, NFKB2, SRSF7, NUP188, DEGS1, LARP4B, TXNIP, KLHL5, SRF, PPFIA3, MEST, USF2, PPP1CA, PRPF6, ITSN2, FLNA, TMEM63A, SOCS4, HIPK3, AMOTL2, NR3C1, TOR1AIP2,
NOP56, LGALS3BP, PSMD3, C14orf119, TAF1D, DSC2, POM121C, CSF1, SEMA4C, CXCL6, PCDH1, TMEM201, C5orf22, TAOK1, RINT1, CTBP1, ALG2, NBEAL2, MCM5, CHPF, USP42, CAMSAP1, DDR1, ALMS1, FZD5,
RAD21, BSG, RHOD, SRSF1, SCAF4, NUP98, COA4, HMGB2, BRD4, DIP2C, BCL2L12, RNF10, NF2, IL1B, RRP1B, INO80, KLF5, DENND4B, SMCR8, ZFR, CLDN12, ITGA2, NRP1, RNF123, NFIC,
VLDLR, DCBLD2, MTMR12, EEF2, PARP4, BTG2, MT-ND1, SMURF1, MCL1, STOML2, SHC1, YWHAB, ARK2N, RUNDC1, SLC25A5, HELZ2, ZHX2, ZSWIM1, WWTR1, DESI1, ABTB1, ZNF460, ZSWIM8, KDELR1, HIF1A,
FXYD5, PLEC, NCOR2, MEPCE, MBOAT7, FUNDC2, WDR36, SMAD5, PYGO1, POLD1, INHBA, SLC7A1, ARF3, ZNF559-ZNF177, EPC2, PPP1R12A, PHF8, NDFIP1, RFX7, SLC44A2, MAVS, STX10, ACTN4, PGD, TGM2,
ATXN1L, ADAR, KIAA0040, MCAM, PHLDA1, ENSG00000249209, PLAUR, ZNF680, XRCC1, CDC5L, CEP192, MLF2, SAMD4B, PPP3CB, REST, GPI, FOSL2, NUP153, TASOR2, TP53INP2, EXT1, BCL9, TFRC, PIP4P1, CDCA8,
SEMA6B, RBM25, TRIM8, JTB, DPAGT1, ABL1, NCSTN, MED14, COLGALT1, TNPO2, MADD, SAMD9, LATS2, TAB2, MLH1, H3C10, ATG9A, SH3BP5, POLR3A, HEG1, ADAM15, BIRC5, EIF5B, ZMYND11, CDK18,
ACAP3, MTF1, HYPK, TRIP10, TUBB, PYGO2, SPIRE1, SSR3, STXBP2, HYOU1, ACTG1, DHX15, DDX24, RBM38, ELOVL1, VCF1, TRAM2, PELI1, RNF169, CYP1B1, ISG20L2, RPL28, CCT2, CAPN2, ABHD4,
PIEZO1, CCNB1, GPATCH3, XRCC3, TICAM1, ZNF264, AOC2, SRRT, PPP1R15B, CIPC, ITPRIPL2, GDI1, IARS1, TINAGL1, ZMYM3, ZNF598, TMEM38B, LMNB2, ST14, RNF44, SAT1, BACH1, APEH, CSNK1E, WDR3,
ZNF207, H3C15, IER3IP1, PCBP2, RNF14, SLC25A6, CHERP, MTSS2, TRIO, RMDN3, FBXL19, EXOC6B, PRPF40A, AGRN, FZD8, AXL, TMEM167B, ELMOD3, EI24, ZEB2, ASF1B, TMEM158, RNF26, ENC1, STAT2,
TSHZ1, PI4KB, UBAP2L, TMEM59, SAP130, FUCA2, CHAC1, STC2, ATAD3C, ERO1A, C3, GNA11, SLC38A1, OST4, NDST1, PPP1CC, CMTM7, MTRNR2L1, SH2B1, APOOL, EMP2, DCP1A, FERMT2, MACROH2A1, KIF13B,
DFFA, ATXN7L3B, OAS2, NCKAP1, PHLDA2, NCAPG, CDCP1, KDM2A, YY1AP1, MRPL37, TSC22D1, B2M, NFIX, SLC50A1, CCAR2, LMAN1, ARID3B, UBE2Q1, ZNF703, JMJD1C, TUBA1B, TXLNG, PRCP, GATAD2A, LETM1,
SLC7A5, RAB14, ZNFX1, UBE3A, B4GALNT4, MLLT1, VPS33A, JPH1, PLCG2, GNAS, TNS4, ANKRD17, SLC41A3, TJP1, ATXN2L, PEX26, MRPS18B, NT5C1B-RDH14, PDE12, POLR1C, GOLGB1, UQCRQ, MYO3B, ETV4, SEC24B,
PPARGC1B, ZNF543, WASL, RBM14, MT-ATP8, HEPHL1, PPP1R11, PHKA2, SYVN1, NCBP2, SLC61A1, RAVER1, CD44, TIPRL, ZNF551, TMEM248, MAP4, STARD8, USP14, COX16, IGSF9, GNA13, MRPS34, GINM1, EXOC7,
RANBP10, EIF4A2, SRPK1, SREBF2, ENSG00000258674, UBE2H, GADD45A, FOXK2, SLCO4A1, PCNX1, ENSG00000284292, IRAK1, CD276, NUP62, SEPTIN9, TSKU, ATP6V0B, TAGLN2, NARS1, CHD1L, SLC9A7, RICTOR, ZBTB4, CC2D1A, MRPL57,
CNOT9, TRIM28, CLUH, FAM234A, COPA, TAF1B, TLN1, MDM2, EIF3H, PAFAH1B2, LCLAT1, SHANK2, THEM6, CENPF, MEX3A, P4HB, SIRT7, EIF5, TOR1AIP1, CDIPT, COL6A1, ENSG00000251537, JMJD4, KMT2D, PPP6R1,
PRKAG2, ANPEP, SLC37A4, PPTC7, MET, PXDN, MBNL1, IRS1, TMEM145, KMT2C, SSU72, SLC2A1, PSAP, HAX1, NR1D1, ADRM1, GIGYF2, RPS23, RHOT2, CNOT4, LASP1, EDC4, ADCY1, ATN1, NUFIP2,
KIAA1191, SP3, VPS26B, LIF, CUEDC1, ZNF146, TCERG1, MYH9, KPNB1, AAK1, ZNF148, PGK1, MAP2K7, KMT2A, DHCR24, UQCRC1, CCDC6, UBAP2, CAV1, SERPINB5, ZNF22, SLC38A2, TNRC6A, CCNY, RAPGEF2,
KLK5, DAG1, NEK2, SERINC3, PYGB, TIAM1, AFF4, MGAT4B, TMEM161A, HIPK2, PPAN-P2RY11, PRSS22, PPP6C, COX7B, ZNF800, NDUFAF6, USP31, ETS1, JADE2, SRCAP, BAX, TNRC18, FASN, CNNM4, NUP210,
IL1A, YARS1, YIPF4, QSOX1, TCOF1, SETD1B, DENND2D, DYRK2, RAB7A, SLC7A11, RTF2, TMEM238, DRG1, PSMG2, TRIM25, BUB3, IGF2, UBE2G1, HDIP1, GPAA1, ACER3, BRCA1, ERGIC3, ASH1L, ATP5F1C,
NDRG3, CCT3, CHD3, SEMA3F, ARF1, RIC1, ATL1, RPL29, ZNF549, AP1M2, PEA15, PIM1, WDR43, SESN2, LOXL1, MOCS2, MLST8, SMG7, SYNGR2, TOMM34, CHCHD10, BCAP31, CCDC14, ZBTB21, ZNF770,
SEC22A, S100A16, ERH, SPIN1, DDX6, HELZ, RPL27, MT-ND5, KMT2B, DHX36, KAT6A, CEP20, GALNT3, LRRC8D, ARID2, PSMC4, UBE2R2, FN1, EWSR1, EDF1, MLLT6, POLD2, SQSTM1, TUT4, TMEM184A,
GPCPD1, TTLL4, PRDX4, KCMF1, ERCC6L2, UBR5, SGPP1, MAN2B1, S100A14, POGZ, RBM12B, PARP1, RPS5, PELP1, FBXO27, FUT8, MYO15B, GLYR1, RPL6, NHLRC2, CBX4, PRRC2A, PFN1, PLP2, EIF2A,
ANO1, EP300, KLHL15, MTHFD1, SLC25A13, PLBD2, AGFG1, FAT1, GNB1, EAPP, NDUFC2, CCDC86, RDH11, FLNC, PTTG1IP, ITGA5, METTL3, DNMT1, FOSL1, DOCK9, YTHDF1, ELFN2, CREBBP, GOLGA7

Targets supported by PAR-CLIP, qCLASH (1):
WDR77

Targets supported by qCLASH (2):
- MT-ATP6 (mitochondrially encoded ATP synthase 6)
- PMPCA (peptidase, mitochondrial processing subunit alpha)
